Organism: Homo sapiens
Source: ChEA3 tissue library, adipose
Content: genes co-expressed with the factor in samples of this tissue

Co-expressed genes (300):
PPCS, CSTA, GTF3A, FAM241B, GGTA1P, SLC66A3, SBDS, POLR3GL, METTL5, RP5-1052I5.2, ZNF541, CCDC28A, FCER1A, SVBP, RP11-54D18.2, MGST2, VPS29, NSMCE4A, PARL, GNG11, SAP18, PLPP1, RBP7, CRYAB, TMEM37,
ARLN, REEP5, CREG1, RPS20, AIF1, NTAN1, BLVRA, POLR2K, M1AP, SMIM19, C2orf76, PTGES3P2, FRG1, SNX3, CCDC178, NMNAT3, COMMD7, MIF4GD, ANAPC16, KRTAP13-4, HEPN1, C1GALT1C1L, MTIF3, IDNK, CALML4,
STX8, MBD2, MT-CO3, ITM2A, VTI1B, DHRS12, LYRM9, COX7A1, LSM3, RP11-178C3.1, GMFG, HMGN3, ITGB1BP1, RAB9A, CCDC107, DCTN6, AKR1C2, CD1C, OSGIN2, ANKDD1A, HLA-DPB1, LPAR6, TMEM254, PON2, HSPB2,
FAM120AOS, CYSTM1, CTA-242H14.1, SYF2, LGALS3, HNMT, SETD3, FBXW4, NDRG2, TEX26, GLOD4, RWDD1, AC110615.1, PITHD1, MT-ND3, ATP5PF, CALB2, ZFAND6, RIOX2, DTNBP1, CLEC4A, SNX5, EAPP, SNX10, ZBED11,
EBAG9, TMBIM4, CHMP2A, ARHGAP42, MGST1, PPP1R1A, PPP6C, VAMP3, BTBD6, ITGAE, IFNGR2, SOD1, AIG1, TMIE, ZCRB1, ETFRF1, EIF2B1, HLA-DRA, OCIAD2, CD58, PSMG2, MARCHF2, C18orf32, KLF14, TOMM6,
ATP5PO, PLAAT3, NPY5R, CLEC2B, HLA-DPA1, ISCU, FAH, TMEM126B, DNAJC8, RNF130, S100B, LMBRD1, TNFSF12-TNFSF13, TSPAN15, NIPSNAP3A, NDFIP1, DBX2, CLIC2, BRK1, NPY1R, ECSCR, RHOXF1, CCL23, HOXA10, CRYL1,
CLEC2L, CTSG, RP4-798A17.5, XCL1, SKP1, AC011515.2, AC068724.1, GABARAPL2, CIB2, RBM3, TSR2, HMCES, PSMB1, DRAM2, PFDN5, CDC16, SLITRK2, GLYAT, HPF1, TMEM221, TMEM50B, NIPSNAP2, TNMD, SLC29A1, NDUFA5,
HHEX, ADK, TMEM14B, VMA22, P2RY14, RAMP2, AKTIP, C20orf202, TM4SF18, LITAF, MOCS2, GPR160, C1orf115, EMCN, SURF1, AF186192.5, QDPR, PYGL, ZNF706, MYZAP, GIMAP7, WBP4, SMIM30, LMO2, AIDA,
PCOLCE2, POU2AF3, RBIS, VAMP5, LYSET, ASB12, CZIB, COX6C, FAIM, TNFSF10, PPA1, PHYH, PSMA3, CKLF, TRPC2, CPE, SNCG, SYPL1, TPRG1L, SRP14, BRF2, EIF4EBP3, CRYBB1, TPRG1, TNFSF12,
COPRS, PGRMC2, ANAPC13, PLAAT1, PPP1R36, NEIL2, COMMD6, AMZ2, ACOT4, MAS1L, MT-ND2, ZFAND2B, AP1S2, S100A13, SNN, IAH1, XPA, EIF4E3, HINT2, AKAIN1, BTC, SUCLG1, THOC7, FAM107B, DMTN,
ATP23, MSTO1, PARK7, TTC1, HRCT1, TMEM230, EMC2, BHLHE41, AKR1C3, SRP9, CPNE2, MYCT1, SMDT1, FATE1, S100A10, CRIP1, ADPRH, RRAGD, FUNDC2, GOLGA7, MFNG, MKKS, MYL12B, ANXA7, EPDR1,
RGCC, SGCE, PMVK, COPZ2, SELENOP, LAPTM4A, CREBL2, SPCS2, CALHM4, HNRNPKP5, OARD1, HEBP1, RAMP3, ATP5MG, CPA3, ALOX5AP, ECRG4, FXYD1, AQP1, VAMP8, RTRAF, PPP2CB, RTN3, GPC3, MTCP1

Transcription factor: ASCL4 (achaete-scute family bHLH transcription factor 4)
